Paranoid Disorders
Homo sapiens, Harmonizome dataset HuGE Navigator Gene-Phenotype Associations

Set type: phenotype
Association: gene-phenotype associations by automated GWAS curation
Measurement: genetic association by text-mining

Genes (15):
DBH, BDNF, COMT, HSD3B2, FAM53B, SRD5A1, ZNF804A, CDK1, NCOR2, CNR1, DAOA, PER1, PER2, AKR1C4, CLOCK
